# type II transforming growth factor beta receptor binding

Organism: Homo sapiens
Source: Gene Ontology annotations
Aspect: molecular function
Evidence codes: IBA biological aspect of ancestor; IDA direct assay; IEA electronic annotation; IMP mutant phenotype; IPI physical interaction; ISS sequence or structural similarity; TAS traceable author statement

Binding to a type II transforming growth factor beta receptor.

Genes annotated directly (11):
- TGFBR3 (transforming growth factor beta receptor 3): enables, IDA PMID:11157754; IBA
- TGFB3 (transforming growth factor beta 3): enables, IDA PMID:11157754; IPI with TGFBR2 PMID:1333888; IDA PMID:18243111; IMP PMID:8167376; 1 more
- LRG1 (leucine rich alpha-2-glycoprotein 1): enables, IPI with TGFBR2 (occurs in endothelial cell of umbilical vein) PMID:23868260; IBA
- TGFB2 (transforming growth factor beta 2): enables, IDA PMID:11157754; IPI with TGFBR2 PMID:11157754; IPI with TGFBR2 PMID:1333888; IPI with TGFBR2 PMID:7852346; 2 more
- MAP3K7 (mitogen-activated protein kinase kinase kinase 7): enables, IEA
- ENG (endoglin): enables, IPI with TGFBR2 PMID:12015308; ISS PMID:8294451
- TGFBR3L (transforming growth factor beta receptor 3 like): enables, IBA
- TGFB1 (transforming growth factor beta 1): enables, IDA PMID:11157754; IPI with TGFBR2 PMID:1333888; IMP PMID:8167376; IEA
- AMH (anti-Mullerian hormone): enables, IDA PMID:34155118
- BAMBI (BMP and activin membrane bound inhibitor): enables, TAS PMID:18756595
- TGFBR1 (transforming growth factor beta receptor 1): enables, IDA PMID:11157754; IPI with TGFBR2 PMID:1333888

Identifier: GO:0005114
Synonyms: TGF-beta type II binding; transforming growth factor beta receptor type II binding; type II TGF-beta binding
Parent terms: is a transforming growth factor beta receptor binding
